Organism: Arabidopsis thaliana
Source: Gene Ontology annotations
Aspect: molecular function
Evidence codes: EXP inferred from experiment; IEA electronic annotation; ISS sequence or structural similarity

Genes annotated directly (5):
- AT4G27270 (Quinone reductase family protein): enables, ISS; IEA
- AT4G36750 (Quinone reductase family protein): enables, ISS; IEA
- AT5G58800 (Quinone reductase family protein): enables, ISS; IEA
- FQR1 (flavodoxin-like quinone reductase 1): enables, EXP PMID:11842161; IEA
- NDC1 (NAD(P)H dehydrogenase C1): enables, EXP PMID:21844348; IEA

Genes annotated directly: enables, IEA (7):
NDA2, NDB1, NDB4, NDB2, NQR, NDB3, NDA1

GO term: NADH dehydrogenase (quinone) (non-electrogenic) activity
Catalysis of the reaction: NADH + H+ + a quinone = NAD+ + a quinol.
Identifier: GO:0050136
Parent terms: is a NADH dehydrogenase activity; is a NAD(P)H dehydrogenase (quinone) activity
Child terms with annotated genes: NADH dehydrogenase (ubiquinone) (non-electrogenic) activity (7)
